Gene set: TTLL10-AS1
Species: Homo sapiens
Database: Enrichr library lncHUB lncRNA Co-Expression
Set type: genes whose expression correlates most with the named gene across public RNA-seq samples
Resource: https://amp.pharm.mssm.edu/lnchub/

Genes (100):
- ADGB (androglobin)
- AK7 (adenylate kinase 7)
- AKAP14 (A-kinase anchoring protein 14)
- ANKMY1 (ankyrin repeat and MYND domain containing 1)
- ANKRD66 (ankyrin repeat domain 66)
- APOBEC4 (apolipoprotein B mRNA editing enzyme catalytic polypeptide like 4)
- ARMC3 (armadillo repeat containing 3)
- C11orf16 (chromosome 11 open reading frame 16)
- C11orf97 (chromosome 11 open reading frame 97)
- C21orf58 (chromosome 21 open reading frame 58)
- C6orf118 (chromosome 6 open reading frame 118)
- CAPS (calcyphosine)
- CAPSL (calcyphosine like)
- CATSPERD (catsper channel auxiliary subunit delta)
- CCDC17 (coiled-coil domain containing 17)
- CCDC33 (coiled-coil domain containing 33)
- CCDC40 (coiled-coil domain 40 molecular ruler complex subunit)
- CCDC78 (coiled-coil domain containing 78)
- CDHR3 (cadherin related family member 3)
- CDHR4 (cadherin related family member 4)
- CFAP100 (cilia and flagella associated protein 100)
- CFAP107 (cilia and flagella associated protein 107)
- CFAP144 (cilia and flagella associated protein 144)
- CFAP157 (cilia and flagella associated protein 157)
- CFAP161 (cilia and flagella associated protein 161)
- CFAP184 (cilia and flagella associated protein 184)
- CFAP206 (cilia and flagella associated protein 206)
- CFAP263 (cilia and flagella associated protein 263)
- CFAP299 (cilia and flagella associated protein 299)
- CFAP43 (cilia and flagella associated protein 43)
- CFAP45 (cilia and flagella associated protein 45)
- CFAP52 (cilia and flagella associated protein 52)
- CFAP53 (cilia and flagella associated protein 53)
- CFAP57 (cilia and flagella associated protein 57)
- CFAP65 (cilia and flagella associated protein 65)
- CFAP77 (cilia and flagella associated protein 77)
- CFAP90 (cilia and flagella associated protein 90)
- CFAP97D2 (CFAP97 domain containing 2)
- CFAP99 (cilia and flagella associated protein 99)
- CIBAR2 (CBY1 interacting BAR domain containing 2)
- CIMIP1 (ciliary microtubule inner protein 1)
- CLXN (calaxin)
- CNGA4 (cyclic nucleotide gated channel subunit alpha 4)
- CROCC2 (ciliary rootlet coiled-coil, rootletin family member 2)
- DCDC2B (doublecortin domain containing 2B)
- DNAAF1 (dynein axonemal assembly factor 1)
- DNAAF3 (dynein axonemal assembly factor 3)
- DNAAF6 (dynein axonemal assembly factor 6)
- DNAAF8 (dynein axonemal assembly factor 8)
- DNAH12 (dynein axonemal heavy chain 12)
- DNAH3 (dynein axonemal heavy chain 3)
- DNAH9 (dynein axonemal heavy chain 9)
- DNAI1 (dynein axonemal intermediate chain 1)
- DNAI2 (dynein axonemal intermediate chain 2)
- DRC1 (dynein regulatory complex subunit 1)
- DRC3 (dynein regulatory complex subunit 3)
- DRC7 (dynein regulatory complex subunit 7)
- DYNLT4 (dynein light chain Tctex-type 4)
- ENO4 (enolase 4)
- FAM216B (family with sequence similarity 216 member B)
- FOXJ1 (forkhead box J1)
- GAS2L2 (growth arrest specific 2 like 2)
- KCNE1 (potassium voltage-gated channel subfamily E regulatory subunit 1)
- LDLRAD1 (low density lipoprotein receptor class A domain containing 1)
- LOC102723475 (potassium voltage-gated channel subfamily E regulatory subunit 1B)
- LRRC18 (leucine rich repeat containing 18)
- LRRC43 (leucine rich repeat containing 43)
- LRRC46 (leucine rich repeat containing 46)
- LRRC71 (leucine rich repeat containing 71)
- LRRC74B (leucine rich repeat containing 74B)
- MAP3K19 (mitogen-activated protein kinase kinase kinase 19)
- MORN5 (MORN repeat containing 5)
- NME9 (NME/NM23 family member 9)
- ODAD1 (outer dynein arm docking complex subunit 1)
- PPIL6 (peptidylprolyl isomerase like 6)
- PRSS54 (serine protease 54)
- RIBC1 (RIB43A domain with coiled-coils 1)
- ROPN1L (rhophilin associated tail protein 1 like)
- RSPH1 (radial spoke head component 1)
- RSPH4A (radial spoke head component 4A)
- SAXO2 (stabilizer of axonemal microtubules 2)
- SAXO4 (stabilizer of axonemal microtubules 4)
- SNTN (sentan, cilia apical structure protein)
- SPEF1 (sperm flagellar and cilia associated 1)
- SPMIP6 (sperm microtubule inner protein 6)
- STOML3 (stomatin like 3)
- TEKT1 (tektin 1)
- TEKT2 (tektin 2)
- TEKT4 (tektin 4)
- TMEM212 (transmembrane protein 212)
- TMEM231 (transmembrane protein 231)
- TOGARAM2 (TOG array regulator of axonemal microtubules 2)
- TPPP3 (tubulin polymerization promoting protein family member 3)
- TTC21A (tetratricopeptide repeat domain 21A)
- TUBA4B (tubulin alpha 4b)
- VWA3A (von Willebrand factor A domain containing 3A)
- VWA3B (von Willebrand factor A domain containing 3B)
- WDR38 (WD repeat domain 38)
- ZMYND10 (zinc finger MYND-type containing 10)
- ZNF474 (zinc finger protein 474)
